# peripheral nervous system development

Organism: Homo sapiens
Source: Gene Ontology annotations
Aspect: biological process
Evidence codes: IBA biological aspect of ancestor; IEA electronic annotation; IMP mutant phenotype; ISS sequence or structural similarity; TAS traceable author statement

The process whose specific outcome is the progression of the peripheral nervous system over time, from its formation to the mature structure. The peripheral nervous system is one of the two major divisions of the nervous system. Nerves in the PNS connect the central nervous system (CNS) with sensory organs, other organs, muscles, blood vessels and glands.

Genes annotated directly (13):
- UGT8 (UDP glycosyltransferase 8): involved in, TAS PMID:8661025
- ALDH3A2 (aldehyde dehydrogenase 3 family member A2): involved in, IMP PMID:8528251
- PMP22 (peripheral myelin protein 22): involved in, TAS PMID:8275092
- EGR2 (early growth response 2): involved in, TAS PMID:9537424
- ADGRB1 (adhesion G protein-coupled receptor B1): involved in, TAS PMID:10343108
- SOX8 (SRY-box transcription factor 8): involved in, ISS; IBA
- SERPINI1 (serpin family I member 1): involved in, TAS PMID:9070919
- NEUROG3 (neurogenin 3): involved in, TAS PMID:9000438
- SOX10 (SRY-box transcription factor 10): involved in, IBA
- NRG1 (neuregulin 1): involved in, IBA
- ADGRB2 (adhesion G protein-coupled receptor B2): involved in, IBA
- ARTN (artemin): involved in, IEA
- GFRA3 (GDNF family receptor alpha 3): involved in, TAS PMID:9576965

Genes annotated directly: involved in, ISS (4):
ERBB3, NF1, NFASC, SCN8A

Further genes annotated to more specific terms (38):
- ADGRG6 (adhesion G protein-coupled receptor G6)
- ARHGEF10 (Rho guanine nucleotide exchange factor 10)
- CLDN1 (claudin 1)
- CNTNAP1 (contactin associated protein 1)
- DAG1 (dystroglycan 1)
- DICER1 (dicer 1, ribonuclease III)
- ERBB2 (erb-b2 receptor tyrosine kinase 2)
- ETV1 (ETS variant transcription factor 1)
- GDNF (glial cell derived neurotrophic factor)
- GPC1 (glypican 1)
- GRB2 (growth factor receptor bound protein 2)
- GSTM3 (glutathione S-transferase mu 3)
- HRAS (HRas proto-oncogene, GTPase)
- ISL1 (ISL LIM homeobox 1)
- ISL2 (ISL LIM homeobox 2)
- LAMA2 (laminin subunit alpha 2)
- LGI4 (leucine rich repeat LGI family member 4)
- MAP2K1 (mitogen-activated protein kinase kinase 1)
- MAPK1 (mitogen-activated protein kinase 1)
- MAPK3 (mitogen-activated protein kinase 3)
- MYOC (myocilin)
- NCMAP (non-compact myelin associated protein)
- NDRG1 (N-myc downstream regulated 1)
- NTRK2 (neurotrophic receptor tyrosine kinase 2)
- PALS1 (protein associated with LIN7 1, MAGUK p55 family member)
- PARD3 (par-3 family cell polarity regulator)
- PI4KA (phosphatidylinositol 4-kinase alpha)
- PLEC (plectin)
- POU4F1 (POU class 4 homeobox 1)
- PRX (periaxin)
- RAF1 (Raf-1 proto-oncogene, serine/threonine kinase)
- RUNX1 (RUNX family transcription factor 1)
- RUNX3 (RUNX family transcription factor 3)
- SIRT2 (sirtuin 2)
- SKI (SKI proto-oncogene)
- SOD1 (superoxide dismutase 1)
- SOS1 (SOS Ras/Rac guanine nucleotide exchange factor 1)
- VCAM1 (vascular cell adhesion molecule 1)

Identifier: GO:0007422
Parent terms: is a system development; is a animal gross anatomical part developmental process; part of nervous system development
Child terms with annotated genes: establishment of blood-nerve barrier (2); Schwann cell differentiation (30); postganglionic parasympathetic fiber development (1); peripheral nervous system neuron differentiation (8)
